Set: Ganglioside GQ1c (d18:1/24:0)
Species: Homo sapiens
Database: Harmonizome dataset HMDB Metabolites of Enzymes
Link: http://www.hmdb.ca/metabolites/HMDB11957
Set type: metabolite
Association: protein-metabolite associations by manual literature curation
Measurement: association by literature curation

Genes (39):
PIGF PIGB CD1D PIGW PIGQ PIGT PIGM GLTPD2 PLEKHA8P1 PIGO PIGL PIGK CD1E PIGX PIGP GM2A CPTP B3GNT5 PIGG CD1C CD1B PIGS PIGU GPAA1 PIGH
GLTP NPC2 PLEKHA8 PIGA PIGY PIGV PIGN CD1A PIGZ B3GALT5 GBGT1 PIGC GBA2 LBP
